TAL2 (TAL bHLH transcription factor 2)
Homo sapiens, ChEA3 tissue library, other lower GI

Content: genes co-expressed with the factor in samples of this tissue

Co-expressed genes (300):
TMEM14DP, RPS7P9, ARL6IP1P3, GARIN6, RPSAP33, XXYAC-YRM2136_A.2, IGHV5-78, ABC7-42391500H16.4, AQP7P4, AC079248.1, RP4-633I8.3, HSPD1P16, CTD-2318O12.1, DSG1, RP11-190G13.4, CTD-2063L20.1, MEIOSIN, GGTLC1, OR5G5P, RNF133, DYNC1I2P1, RP1-228H13.2, C5orf52, NPM1P33, NPIPB7,
HSP90B2P, RP11-341N2.5, SLC4A1APP1, AC026271.5, AC006014.7, RP5-837I24.1, RP11-788M5.3, NAP1L4P1, SOWAHD, PSORS1C2, AGAP14P, BRS3, RPS7P11, RP11-288G3.3, ISCA2P1, HMGA1P8, MTCYBP22, AC087163.2, TUBB1, HMGB1P10, SEPTIN7P1, GPER1, RP11-382J24.2, RP13-638C3.6, RP11-459A10.1,
BHLHE22, DND1P1, BNIP3P25, ZDHHC8BP, RP11-321N4.5, RP11-597G23.1, CTA-313A17.3, POU3F1, RP11-162O14.1, RP11-162O14.2, TRAV30, CTD-2301A4.3, FRG2, KRT19P1, EEF1A1P24, HAUS6P3, ZSCAN10, SLC22A9, REM2, SSR4P1, ILDR2, RP11-532L16.1, OR13I1P, RP11-779O18.2, SLC12A3,
RPL12P4, RPL19P11, SMTNL1, RP11-177C12.1, RP11-305M3.2, RP11-259P15.1, FAM86GP, DNAAF8, CH507-42P11.1, AC009963.5, SLC22A25, RP11-401E5.2, RPSA2, RP11-73B2.6, CLEC18B, LYPLA2P3, C8orf74, TDRD1, GPR4, RP11-52B19.1, SRARP, CACNG6, AKAP3, KATNB1, RP11-19G24.1,
LDC1P, RP11-255B23.1, RPL31P15, LL0XNC01-131B10.2, MESP1, LRRC10, GALP, LCN6, CFHR1, MACROD1, ACTG1P10, AVPR1B, GLOD5, RP11-665C16.9, RP11-393N4.2, RP13-198D9.4, CLCA2, SUOX, LOC102723475, TBC1D22B, DNMT3B, GLDN, ATP8B3, PHB1P19, RPS3AP49,
TBC1D3B, ZNF250, MTCO1P11, RP1-40G4P.1, TMEM169, PORCN, PAICSP1, GLI4, MYRIP, FGD5P1, UBE2O, RP11-343H5.4, NOTO, ADAMTSL2, EFCAB10, SNRPCP3, RPL13P2, ANKRD62, ZDHHC1, TNFSF9, FABP7, OR6R2P, SPDEF, PRR29, RPL19P21,
RP11-64C12.3, CCDC154, RP11-183G22.1, NRBF2P4, FOXA2, EDN2, AL353898.1, MTCO1P2, TSSK6, COL9A2, RP4-583P15.14, HNRNPA1P76, CH17-264B6.3, RP11-345J13.1, EPN3, AC012513.4, RP11-15J10.1, RP11-352E6.2, CTD-2666L21.3, DLX6, AC012358.4, TTC34, RBM17P4, PPP1R13B, MAGEB10,
HMGB3P24, SENP8, C1orf141, RPL4P5, RAET1G, NPAS3, BID, TCHP, GUSB, FOXN4, DHODH, PRELID3A, CABP7, TMEM178A, RP11-157L3.11, WDR97, STEAP3, RPS10P2, SRCIN1, RP11-48B14.1, KDM4B, KLF3P1, FUNDC2P2, RP11-16L9.1, RP11-567M21.3,
SERPINA6, IGHVII-23-1, GPR68, PIERCE2, RP11-570L14.1, AC018463.4, ORC1, GTPBP3, CHURC1-FNTB, ANKRD30BL, ASB16, OVGP1, RP11-578F21.3, DCST2, KCNK15, GFRAL, YIPF1, UBE2SP2, AC002398.9, FOXP3, RBM20, TEC, AP5S1, AC004967.7, GAPDHP62,
RPS26P11, RPL23AP57, CFAP99, PCYT1B, USP35, NKPD1, RP11-454F8.2, RP11-382D8.5, INGX, ZFHX2, NAV2, PCDHA13, CPB1, GS1-393G12.13, CALY, ZNF311, AMT, GRK7, GRM4, CTB-134H23.3, SYBU, EXTL3, ZNF570, AS3MT, CASTOR2,
DCDC2B, HMGN2P46, CTC-575D19.1, NPTX2, LRGUK, AC005176.2, RD3, KCNN1, RP11-446E24.4, AF111168.1, EPPIN, FFAR4, ADGRF2P, TEX56P, ADAMTS13, IHH, AQP5, PARS2, PRR15, GOLGA6L4, RP11-331G2.6, SKIC2, EMID1, CTB-95D12.1, RP11-546B8.3,
ENTREP1, GJB3, RPS7P15, LCMT2, GOLGA6L10, RP11-1415C14.4, ENSAP2, GAPDHP61, H2BC6, MTND6P4, SWSAP1, IGHGP, STX1A, RP11-460N11.2, TEDDM1, MTND4P12, IL18BP, IQANK1, GGTLC2, ZNF98, SLC1A3, MMP24, ZNF212, P2RY8, RAC1P2
